# regulation of vascular associated smooth muscle contraction (GO:0003056)

Organism: Homo sapiens
Source: miEAA, GO Annotations indirect mature

microRNAs (164):
hsa-let-7a-5p, hsa-miR-106b-5p, hsa-miR-1178-3p, hsa-miR-1271-3p, hsa-miR-1277-5p, hsa-miR-129-5p, hsa-miR-1297, hsa-miR-137-3p, hsa-miR-140-5p, hsa-miR-142-3p, hsa-miR-148a-5p, hsa-miR-150-5p, hsa-miR-17-5p, hsa-miR-181a-5p, hsa-miR-181b-5p, hsa-miR-181c-5p, hsa-miR-181d-5p, hsa-miR-190a-3p, hsa-miR-203b-5p, hsa-miR-204-5p, hsa-miR-20a-5p, hsa-miR-20b-5p, hsa-miR-2116-3p, hsa-miR-219a-5p, hsa-miR-2276-5p,
hsa-miR-2467-3p, hsa-miR-25-3p, hsa-miR-26a-5p, hsa-miR-26b-5p, hsa-miR-296-3p, hsa-miR-3127-3p, hsa-miR-3183, hsa-miR-32-5p, hsa-miR-329-3p, hsa-miR-335-5p, hsa-miR-339-5p, hsa-miR-3606-3p, hsa-miR-362-3p, hsa-miR-363-3p, hsa-miR-367-3p, hsa-miR-371a-5p, hsa-miR-371b-5p, hsa-miR-372-5p, hsa-miR-373-5p, hsa-miR-3941, hsa-miR-3973, hsa-miR-4282, hsa-miR-4311, hsa-miR-4428, hsa-miR-4445-5p,
hsa-miR-4446-5p, hsa-miR-4452, hsa-miR-4460, hsa-miR-4465, hsa-miR-4469, hsa-miR-4510, hsa-miR-4522, hsa-miR-4539, hsa-miR-4639-5p, hsa-miR-4643, hsa-miR-4659a-5p, hsa-miR-4659b-5p, hsa-miR-466, hsa-miR-4662a-5p, hsa-miR-4668-3p, hsa-miR-4672, hsa-miR-4680-5p, hsa-miR-4713-5p, hsa-miR-4723-3p, hsa-miR-4728-3p, hsa-miR-4744, hsa-miR-4755-5p, hsa-miR-4768-5p, hsa-miR-4776-3p, hsa-miR-4782-3p,
hsa-miR-4789-3p, hsa-miR-4789-5p, hsa-miR-483-3p, hsa-miR-498-5p, hsa-miR-5006-3p, hsa-miR-5011-5p, hsa-miR-508-3p, hsa-miR-513a-3p, hsa-miR-513c-3p, hsa-miR-5186, hsa-miR-5197-3p, hsa-miR-519d-3p, hsa-miR-520g-3p, hsa-miR-520h, hsa-miR-532-3p, hsa-miR-548a-5p, hsa-miR-548ab, hsa-miR-548ad-5p, hsa-miR-548ae-5p, hsa-miR-548ak, hsa-miR-548am-5p, hsa-miR-548ap-5p, hsa-miR-548aq-5p, hsa-miR-548ar-5p, hsa-miR-548as-5p,
hsa-miR-548au-5p, hsa-miR-548av-5p, hsa-miR-548ay-5p, hsa-miR-548b-5p, hsa-miR-548bb-5p, hsa-miR-548c-3p, hsa-miR-548c-5p, hsa-miR-548d-5p, hsa-miR-548h-5p, hsa-miR-548i, hsa-miR-548j-5p, hsa-miR-548k, hsa-miR-548l, hsa-miR-548o-5p, hsa-miR-548w, hsa-miR-548y, hsa-miR-550a-3-5p, hsa-miR-550a-5p, hsa-miR-550b-2-5p, hsa-miR-5571-5p, hsa-miR-559, hsa-miR-5590-5p, hsa-miR-562, hsa-miR-5697, hsa-miR-603,
hsa-miR-6079, hsa-miR-6127, hsa-miR-6129, hsa-miR-6130, hsa-miR-6133, hsa-miR-615-3p, hsa-miR-616-5p, hsa-miR-642a-5p, hsa-miR-670-5p, hsa-miR-6718-5p, hsa-miR-6749-3p, hsa-miR-6756-3p, hsa-miR-6758-5p, hsa-miR-6760-5p, hsa-miR-6766-3p, hsa-miR-6769b-3p, hsa-miR-6780b-3p, hsa-miR-6782-3p, hsa-miR-6817-3p, hsa-miR-6832-3p, hsa-miR-6833-3p, hsa-miR-6845-3p, hsa-miR-6856-5p, hsa-miR-6873-3p, hsa-miR-6873-5p,
hsa-miR-6878-5p, hsa-miR-6885-3p, hsa-miR-6888-5p, hsa-miR-6892-3p, hsa-miR-7110-3p, hsa-miR-744-3p, hsa-miR-8054, hsa-miR-8063, hsa-miR-8075, hsa-miR-8485, hsa-miR-888-5p, hsa-miR-92a-3p, hsa-miR-92b-3p, hsa-miR-93-5p
